Organism: Sus scrofa
Source: Gene Ontology annotations
Aspect: molecular function
Evidence codes: IEA electronic annotation

Genes annotated directly (1):
- IL5RA: enables, IEA

GO term: interleukin-5 receptor activity
Combining with interleukin-5 and transmitting the signal from one side of the membrane to the other to initiate a change in cell activity.
Identifier: GO:0004914
Synonyms: IL-5 receptor activity; IL-5R
Parent terms: is a cytokine receptor activity
